# autosomal recessive nonsyndromic deafness 16

Organism: Rattus norvegicus
Source: Rat Genome Database disease ontology annotations
Evidence codes: ISO sequence orthology; ISS sequence or structural similarity

An autosomal recessive nonsyndromic deafness that is characterized by prelingual onset with severe to profound, stable hearing loss and has material basis in mutation in the STRC gene on chromosome 15q15.

Genes annotated directly (1):
- Strc (stereocilin): ISO from CTD; ISO from OMIM; ISO from ClinVar PMID:11687802; 1 more

Identifier: DOID:0110471
Synonyms: autosomal recessive deafness 16; AUTOSOMAL RECESSIVE NONSYNDROMIC HEARING LOSS 16; DFNB16; STRC-RELATED CONDITION; STRC-RELATED DISORDERS
Parent terms: is a autosomal recessive nonsyndromic deafness
